Organism: Homo sapiens
Source: Gene Ontology annotations
Aspect: biological process
Evidence codes: IEA electronic annotation; IGI genetic interaction; ISS sequence or structural similarity

Genes annotated directly (6):
- SLC8A3 (solute carrier family 8 member A3): acts upstream of or within, ISS (occurs in hippocampal formation)
- SLC8A2 (solute carrier family 8 member A2): acts upstream of or within, ISS (occurs in hippocampal formation)
- MAPK8IP2 (mitogen-activated protein kinase 8 interacting protein 2): involved in, ISS; IEA
- APP (amyloid beta precursor protein): involved in, IGI with ComplexPortal:CPX-1134, UniProtKB:P49582 (occurs in hippocampal formation; has input UniProtKB:P36544; part of positive regulation of long-term synaptic potentiation) PMID:19118188; IGI with UniProtKB:P49582 (occurs in CA1 field of hippocampus; happens during prime adult stage) PMID:20974225
- CHRNA7 (cholinergic receptor nicotinic alpha 7 subunit): involved in, ISS; ISS (occurs in CA1 field of hippocampus; happens during prime adult stage); IEA
- TMEM108 (transmembrane protein 108): involved in, ISS; IEA

Genes annotated directly: involved in, IEA (4):
GRIK2, PNOC, STX1A, ZMYND8

Complexes and other annotated entities (1):
- Amyloid-beta protein 42 oligomeric complex: involved in, IGI with APP, UniProtKB:P49582 (occurs in hippocampal formation; has input UniProtKB:P36544; part of positive regulation of long-term synaptic potentiation) PMID:19118188

Further genes annotated to more specific terms (39):
- ADRB2 (adrenoceptor beta 2)
- BAIAP2 (BAR/IMD domain containing adaptor protein 2)
- CBLN1 (cerebellin 1 precursor)
- CUX2 (cut like homeobox 2)
- DLG4 (discs large MAGUK scaffold protein 4)
- DVL1 (dishevelled segment polarity protein 1)
- EIF4A3 (eukaryotic translation initiation factor 4A3)
- ELOVL4 (ELOVL fatty acid elongase 4)
- GRIA1 (glutamate ionotropic receptor AMPA type subunit 1)
- GRIN1 (glutamate ionotropic receptor NMDA type subunit 1)
- GRIN2A (glutamate ionotropic receptor NMDA type subunit 2A)
- GRIN2B (glutamate ionotropic receptor NMDA type subunit 2B)
- GRIN2C (glutamate ionotropic receptor NMDA type subunit 2C)
- GRIN2D (glutamate ionotropic receptor NMDA type subunit 2D)
- GRM5 (glutamate metabotropic receptor 5)
- LRRK2 (leucine rich repeat kinase 2)
- MIR30B (microRNA 30b)
- MTMR2 (myotubularin related protein 2)
- NLGN1 (neuroligin 1)
- NLGN2 (neuroligin 2)
- NLGN3 (neuroligin 3)
- NLGN4X (neuroligin 4 X-linked)
- NRXN1 (neurexin 1)
- PRKAR1B (protein kinase cAMP-dependent type I regulatory subunit beta)
- PRKCZ (protein kinase C zeta)
- PRKN (parkin RBR E3 ubiquitin protein ligase)
- PTEN (phosphatase and tensin homolog)
- PTK2B (protein tyrosine kinase 2 beta)
- RELN (reelin)
- RGS4 (regulator of G protein signaling 4)
- RIMS1 (regulating synaptic membrane exocytosis 1)
- RIMS2 (regulating synaptic membrane exocytosis 2)
- SHANK1 (SH3 and multiple ankyrin repeat domains 1)
- SHANK3 (SH3 and multiple ankyrin repeat domains 3)
- SSH1 (slingshot protein phosphatase 1)
- STX1B (syntaxin 1B)
- TBC1D24 (TBC1 domain family member 24)
- TMEM25 (transmembrane protein 25)
- WNT7A (Wnt family member 7A)

GO term: modulation of excitatory postsynaptic potential
Any process that modulates the frequency, rate or extent of excitatory postsynaptic potential (EPSP). EPSP is a process that leads to a temporary increase in postsynaptic potential due to the flow of positively charged ions into the postsynaptic cell. The flow of ions that causes an EPSP is an excitatory postsynaptic current (EPSC) and makes it easier for the neuron to fire an action potential.
Identifier: GO:0098815
Parent terms: is a regulation of signal transduction; is a regulation of nervous system process; is a regulation of membrane potential; is a modulation of chemical synaptic transmission
Regulates: regulates excitatory postsynaptic potential
Child terms with annotated genes: regulation of mini excitatory postsynaptic potential (3); negative regulation of excitatory postsynaptic potential (11); positive regulation of excitatory postsynaptic potential (32)
